Organism: Homo sapiens
Source: miEAA, NPInter mature

microRNAs (1):
hsa-miR-106a-3p

microRNA set: AC007566.10
